Organism: Homo sapiens
Source: Harmonizome dataset CTD Gene-Chemical Interactions
Set type: chemical
Association: gene-chemical associations by manual literature curation
Measurement: association by literature curation

Genes (63):
- STAT1 (signal transducer and activator of transcription 1)
- CYP1A2 (cytochrome P450 family 1 subfamily A member 2)
- PARP1 (poly(ADP-ribose) polymerase 1)
- CASP3 (caspase 3)
- IDO1 (indoleamine 2,3-dioxygenase 1)
- CYP3A4 (cytochrome P450 family 3 subfamily A member 4)
- JUN (Jun proto-oncogene, AP-1 transcription factor subunit)
- NFE2L2 (NFE2 like bZIP transcription factor 2)
- FOS (Fos proto-oncogene, AP-1 transcription factor subunit)
- ADIPOQ (adiponectin, C1Q and collagen domain containing)
- NOS3 (nitric oxide synthase 3)
- PTGS1 (prostaglandin-endoperoxide synthase 1)
- NFKBIA (NFKB inhibitor alpha)
- MAPK1 (mitogen-activated protein kinase 1)
- NFKBIB (NFKB inhibitor beta)
- CYP1A1 (cytochrome P450 family 1 subfamily A member 1)
- HMOX1 (heme oxygenase 1)
- ACTA2 (actin alpha 2, smooth muscle)
- ESR2 (estrogen receptor 2)
- IRS1 (insulin receptor substrate 1)
- MMP2 (matrix metallopeptidase 2)
- NFKB1 (nuclear factor kappa B subunit 1)
- MAPK3 (mitogen-activated protein kinase 3)
- TSHB (thyroid stimulating hormone subunit beta)
- PON1 (paraoxonase 1)
- CD86 (CD86 molecule)
- TIMP2 (TIMP metallopeptidase inhibitor 2)
- IL1B (interleukin 1 beta)
- NOS2 (nitric oxide synthase 2)
- ESR1 (estrogen receptor 1)
- NR1I2 (nuclear receptor subfamily 1 group I member 2)
- PTGS2 (prostaglandin-endoperoxide synthase 2)
- GHRL (ghrelin and obestatin prepropeptide)
- IKBKG (inhibitor of nuclear factor kappa B kinase regulatory subunit gamma)
- TIMP1 (TIMP metallopeptidase inhibitor 1)
- IL6 (interleukin 6)
- SREBF1 (sterol regulatory element binding transcription factor 1)
- KEAP1 (kelch like ECH associated protein 1)
- LEP (leptin)
- CRYZ (crystallin zeta)
- H2AX (H2A.X variant histone)
- ACHE (acetylcholinesterase (Yt blood group))
- CREB1 (cAMP responsive element binding protein 1)
- CD80 (CD80 molecule)
- CYBA (cytochrome b-245 alpha chain)
- GSR (glutathione-disulfide reductase)
- CD40 (CD40 molecule)
- IL18 (interleukin 18)
- IFNG (interferon gamma)
- INS (insulin)
- CYBB (cytochrome b-245 beta chain)
- GATA3 (GATA binding protein 3)
- BDNF (brain derived neurotrophic factor)
- TSHR (thyroid stimulating hormone receptor)
- SOD2 (superoxide dismutase 2)
- NCF1 (neutrophil cytosolic factor 1)
- CYP1B1 (cytochrome P450 family 1 subfamily B member 1)
- GSTT1 (glutathione S-transferase theta 1)
- COMT (catechol-O-methyltransferase)
- GCG (glucagon)
- CAT (catalase)
- TNF (tumor necrosis factor)
- RELA (RELA proto-oncogene, NF-kB subunit)

Gene set: Plant Preparations
Link: http://ctdbase.org/detail.go?type=chem&acc=D028321
